Organism: Schizosaccharomyces pombe
Source: PomBase single-locus phenotype annotations

Genes whose perturbation gives this phenotype (1):
- cdc13 (G2/M B-type cyclin Cdc13): cdc13+ (wild_type, Knockdown, Other) PMID:19487461

Phenotype: abnormal negative regulation of mitotic DNA replication initiation resulting in complete rereplication, with otherwise normal S phase
A regulation phenotype observed in the vegetative growth phase of the life cycle in which abnormal negative regulation of the initiation of mitotic DNA replication results in one or more rounds of rereplication of the entire genome, but takes place during S phases that appear nearly normal apart from occurring without intervening mitoses. Origin usage is normal, rounds of DNA synthesis are correlated with G1/S phase gene expression and cell mass increase, and the genome is replicated evenly.
Identifier: FYPO:0006575
Synonyms: abnormal negative regulation of mitotic DNA replication initiation resulting in complete rereplication, with otherwise normal S phase, during vegetative growth
Parent terms: is a abnormal negative regulation of mitotic DNA replication initiation resulting in complete rereplication
